cardiovascular system disease
Homo sapiens, DISEASES (Jensen lab), experiments channel; confidence from 1 to 5

A disease of anatomical entity which occurs in the blood, heart, blood vessels or the lymphatic system that passes nutrients (such as amino acids and electrolytes), gases, hormones, blood cells or lymph to and from cells in the body to help fight diseases and help stabilize body temperature and pH to maintain homeostasis.

Identifier: DOID:1287
Synonyms: cardiovascular disease; cardiovascular diseases; disease of subdivision of hemolymphoid system
Parent terms: is a disease of anatomical entity
Child terms with annotated genes: autoimmune disease of cardiovascular system (65); heart disease (2012); vascular disease (1760); Cardiovascular Abnormalities (33)
Further genes annotated only to more specific terms: 2961

Genes annotated directly (1):
- ZNF648 (zinc finger protein 648): confidence 1, TIGA
